Transcription factor: MYBL2 (MYB proto-oncogene like 2)
Species: Homo sapiens
Database: ChEA3 tissue library, innate immunity
Content: genes co-expressed with the factor in samples of this tissue

Co-expressed genes (300):
CHAF1A, CDC25A, FOXM1, MCM4, RAD54L, CDC6, SKA3, PA2G4, POLQ, TICRR, PGAM5, KIF2C, POLE, BRCA1, DTL, MKI67, FANCI, MCM8, PRPF19, UBE2C, RFWD3, NCAPG2, NKD2, RUMY3, TIMELESS,
SF3B3, KNTC1, GINS1, PRC1, VARS1, NUF2, PLK1, CEP55, SHCBP1, PAICS, ATAD2, NOP56, RP11-551L14.8, CSE1L, CENPO, SLFN13, ORC1, TPX2, GLT1D1, KIF14, CDCA2, KIF11, KPNA2, TFDP1, PBK,
STIL, CENPA, CYB5B, MCM6, RPL6, HOXB4, UHRF1, CIP2A, AURKA, NAT10, TOP2A, TCL1A, CDT1, MCM7, GTSE1, PRR11, HJURP, AC005682.6, C12orf75, NCAPG, ASPM, NUP205, SIGLEC29P, RRM1, PDCD11,
CDCA8, IFITM5, NCAPD2, TERT, PLK4, BUB1B, CCT3, TTK, NUSAP1, NCAPD3, MND1, SIGLEC28P, RP11-599J14.2, DDX11, PRAC2, IGLL1, TMPO, GMPS, GCSHP5, CS, MDC1, MNX1, PKN3, FEN1, PARPBP,
MCM10, FBL, UTP4, CCT2, BLM, INCENP, RPL12P10, ANAPC1, RP11-381E24.1, KNL1, SRPK1, BUB1, MCM3, BAZ1B, SMARCD1, TCL1B, E2F8, SLC7A6, EXO1, GMNN, SNX18P7, KIFC1, UTP20, FANCA, HMMR,
SLC15A4, CCNB1, TXNDC5, GTSF1, ESPL1, RP11-22B23.2, ANLN, NDC1, BRIX1, KARS1, UBE2T, UCK2, TUBB, RECQL4, MELK, FAM81A, CDCA3, DEPDC1, SPAG5, HROB, ONECUT2, NUP160, GNG13, GAS2, RPL4,
NUP155, E2F1, ERLEC1P1, MAD2L1, KIF20B, BORA, KIF18B, ZWINT, WNT10B, HPDL, RUMY2, SPDL1, DUSP5P1, CENPF, RP11-325P15.1, TRDJ3, DKC1, DLGAP5, HEATR1, DLX1, C5orf34, NLRP6, KIF15, RAN, NUP153,
WDHD1, DHFR, ILF2, SMC2, NOLC1, AURKB, BIRC5, SGO2, RBL1, TUBA8, IDH3A, DDN, VRK1, PRKDC, GINS2, LCT, NME1, BRI3BP, CCT5, E2F2, CENPN, ARHGAP11A, ACRV1, BAIAP2L1, MTFR2,
TDRD1, RUMY4, ZNRF2P2, ZNF705EP, PUS7, MTA2, KIF4A, NOP14, CDK1, PRMT1, RP11-520B13.8, NUP210, WDR62, NECTIN1, PIP5K1A, CCDC68, CDKN2C, RPLP0, NEK2, NELFCD, LRRC59, MYBPH, DNAJC12, TCOF1, RFC3,
NUCB2, TUBA1B, TRDC, CKAP2L, SLC25A10, TMEM201, GEMIN5, BSPRY, BNIP3P11, TRAP1, RANBP1, RPS24P17, SNRPA, PHB1, CCNE1, FARSB, ADAMTS18, DDX18, DSCC1, ARHGAP42, ZNF367, GART, PSME3, PGGHG, NOP58,
HSP90AB1, EIF3C, PTMA, LTK, SSRP1, RP11-551L14.7, SLC12A3, ERCC6L, DNA2, PFAS, IGLJ1, METAP1D, RBBP7, RP11-540B6.3, RPL7A, ESCO2, RACGAP1, FAM111B, RPS6KA4, CENPE, CEP72, KLHDC4, NOL11, CPLX1, HMGA1P8,
PIK3CD, PRMT7, ODC1, CKS2, EIF5A, C1QBP, CDH24, CDC25C, DHX9, MARS1, XPO5, URB2, RAD51, CDCA5, LBR, MYC, RP11-415I12.2, XRCC6, APEX1, PPIL1, MBTPS1, ARF3, CKAP2, CPSF4, FTSJ3
